# protein localization to nucleus (GO:0034504)

Organism: Caenorhabditis elegans
Source: WormEnrichr library GO Biological Process AutoRIF
Set type: genes linked to the term through PubMed papers that mention both

Genes (136):
- mes-2 (Histone-lysine N-methyltransferase mes-2)
- unc-43 (Calcium/calmodulin-dependent protein kinase II association-domain domain-containing protein;Calcium/calmodulin-dependent protein kinase type II)
- sun-1 (Sun domain-containing protein 1)
- set-1 (Histone-lysine N-methyltransferase set-1;SET domain-containing protein)
- tax-6 (Serine/threonine-protein phosphatase 2B catalytic subunit)
- dpy-30 (Dosage compensation protein dpy-30)
- lem-2 (LEM protein 2)
- unc-22 (Twitchin;non-specific serine/threonine protein kinase)
- hsf-1 (Heat shock transcription factor hsf-1)
- htz-1 (Histone H2A.V)
- mes-4 (Histone-lysine N-methyltransferase mes-4)
- hrg-11.3 (C-type LECtin)
- syp-2 (Biogenesis of lysosome-related organelles complex 1 subunit 1)
- hsp-90 (Heat shock protein 90)
- klp-18 (Kinesin motor domain-containing protein)
- lin-23 (F-box domain-containing protein;F-box/WD repeat-containing protein lin-23)
- myrf-2 (Myelin regulatory factor homolog 2, N-terminal)
- lit-1 (Serine/threonine kinase NLK)
- ctr-9 (RNA polymerase-associated protein CTR9)
- skpt-1 (F-box domain-containing protein)
- egl-4 (cGMP-dependent protein kinase;cGMP-dependent protein kinase egl-4)
- lmn-1 (Lamin-1)
- cki-1 (Cyclin-dependent kinase inhibitor 1)
- cosa-1 (Cyclin N-terminal domain-containing protein)
- ocr-2 (Ion transport domain-containing protein)
- cdk-1 (Cyclin-dependent kinase 1)
- ooc-5 (Torsin-like protein)
- deb-1 (Vinculin)
- figl-1 (AAA domain-containing protein;Fidgetin-like protein 1;Spastin/Vps4 C-terminal domain-containing protein)
- cgh-1 (ATP-dependent RNA helicase cgh-1)
- zyx-1 (Zyxin)
- unc-97 (LIM domain-containing protein unc-97)
- trx-3 (protein-disulfide reductase)
- syp-3 (Synaptonemal complex protein 3)
- yap-1 (Yes-associated protein homolog 1)
- wrm-1 (Armadillo repeat-containing protein wrm-1)
- ftt-2 (14-3-3 domain-containing protein;14-3-3-like protein 2)
- zyg-12 (Zygote defective protein 12)
- pgl-1 (Guanyl-specific ribonuclease pgl-1)
- akt-1 (Serine/threonine-protein kinase akt-1)
- lig-4 (DNA ligase IV)
- hsd-1 (3beta-hydroxysteroid dehydrogenase/Delta(5)-Delta(4) isomerase 1)
- brd-1 (BRCA1-associated RING domain protein 1)
- hda-4 (Histone deacetylase 4)
- mes-1 (Protein mes-1)
- hcp-3 (Histone H3-like centromeric protein hcp-3)
- unc-5 (Netrin receptor unc-5)
- brc-1 (Breast cancer type 1 susceptibility protein homolog;RING-type E3 ubiquitin transferase BRCA1)
- mxl-2 (Max-like protein homolog 2)
- hlh-30 (Helix-loop-helix protein 30)
- mel-28 (Protein mel-28)
- snpc-4 (snRNA-activating protein complex subunit 4 homolog)
- dsb-2 (Double-Strand Break factor)
- him-17 (High Incidence of Males (increased X chromosome loss))
- ina-1 (Integrin alpha ina-1)
- fem-1 (Sex-determining protein fem-1)
- F46C5.9 (WD_REPEATS_REGION domain-containing protein)
- myrf-1 (Myelin regulatory factor homolog 1, N-terminal)
- fbf-2 (Fem-3 mRNA-binding factor 2)
- mesp-1 (MEiotic SPindle)
- npp-11 (Nsp1_C domain-containing protein)
- mdf-1 (uncharacterized protein)
- him-6 (RecQ-like DNA helicase blm-1)
- air-2 (Aurora/IPL1-related protein kinase 2)
- prde-1 (piRNA biogenesis factor prde-1)
- tra-3 (Calpain-5)
- jmjd-2 (Lysine-specific demethylase 4)
- mes-6 (Polycomb protein mes-6)
- lars-1 (Leucine--tRNA ligase)
- daf-11 (Receptor-type guanylate cyclase daf-11;guanylate cyclase)
- car-1 (Protein LSM14 homolog car-1)
- rtfo-1 (RNA polymerase-associated protein RTF1 homolog)
- unc-84 (Nuclear migration and anchoring protein unc-84)
- xpf-1 (DNA repair endonuclease XPF)
- enu-3.6 (ENhancer of Uncoordination)
- kin-19 (Casein kinase I isoform alpha)
- spo-11 (DNA topoisomerase (ATP-hydrolyzing);Meiotic recombination protein spo-11)
- cdc-73 (Cell division cycle protein 73)
- zen-4 (Kinesin-like protein)
- xnd-1 (X chromosome NonDisjunction factor)
- unc-6 (Netrin unc-6)
- ztf-8 (C2H2-type domain-containing protein)
- npp-15 (Nuclear pore complex protein 15)
- enu-3.1 (ENhancer of Uncoordination)
- daf-2 (Insulin-like receptor subunit beta;Protein kinase domain-containing protein;receptor protein-tyrosine kinase)
- sir-2.4 (NAD-dependent protein deacetylase sir-2.4)
- ham-1 (Stork-head box protein ham-1)
- pmk-1 (Mitogen-activated protein kinase pmk-1)
- exc-4 (Chloride intracellular channel exc-4)
- C30H6.8 (protein-disulfide reductase)
- rad-51 (DNA repair protein RAD51 homolog)
- atfs-1 (Stress activated transcription factor atfs-1)
- ifet-1 (Translational repressor ifet-1)
- mig-14 (Protein wntless homolog)
- hal-3 (uncharacterized protein)
- pafo-1 (RNA polymerase II-associated factor 1 homolog)
- cam-1 (Tyrosine-protein kinase receptor cam-1)
- cah-1 (Alpha-carbonic anhydrase domain-containing protein;Putative carbonic anhydrase-like protein 1)
- xpo-1 (Exportin-1 C-terminal domain-containing protein;Importin N-terminal domain-containing protein)
- cls-2 (Protein CLASP-2;TOG domain-containing protein)
- par-5 (14-3-3 domain-containing protein;14-3-3-like protein 1)
- hsp-16.2 (Heat shock protein hsp-16.2;SHSP domain-containing protein)
- syp-4 (Synaptonemal complex protein 4)
- gei-17 (E3 SUMO-protein ligase gei-17)
- spe-44 (Transcription regulator spe-44)
- patr-1 (Protein PAT1 homolog 1)
- cbp-1 (Protein cbp-1)
- mdl-1 (Mad-like protein 1)
- pat-4 (Integrin-linked protein kinase homolog pat-4)
- fbf-1 (Fem-3 mRNA-binding factor 1)
- eak-7 (MTOR-associated protein MEAK7)
- exl-1 (Chloride intracellular channel exl-1)
- pqm-1 (Zinc finger transcription factor pqm-1)
- mes-3 (Polycomb protein mes-3)
- him-10 (Kinetochore protein Nuf2 homolog)
- mml-1 (BHLH domain-containing protein;Protein WBSCR14 homolog)
- wts-1 (Serine/threonine-protein kinase WARTS homolog)
- mdt-28 (Coiled-coil domain-containing protein mdt-28)
- unc-52 (Basement membrane proteoglycan;Basement membrane-specific heparan sulfate proteoglycan core protein;Ig-like domain-containing protein)
- sir-2.1 (NAD-dependent protein deacetylase sir-2.1)
- rpb-7 (DNA-directed RNA polymerase II subunit RPB7)
- atn-1 (Alpha-actinin, sarcomeric)
- dsb-1 (Double-Strand Break factor)
- skn-1 (BZIP domain-containing protein;Protein skinhead-1)
- comp-1 (Protein kinase domain-containing protein)
- cah-6 (Carbonic anhydrase)
- lin-18 (Inactive tyrosine-protein kinase RYK)
- odr-3 (Guanine nucleotide-binding protein alpha-17 subunit)
- daf-16 (Forkhead box protein O)
- smo-1 (Small ubiquitin-related modifier)
- odr-1 (guanylate cyclase)
- prk-2 (Serine/threonine-protein kinase prk-2)
- sam-10 (Single-stranded DNA-binding protein homolog sam-10)
- goa-1 (Guanine nucleotide-binding protein G(o) subunit alpha)
- leo-1 (RNA polymerase-associated protein LEO1)
- bub-1 (Mitotic checkpoint serine/threonine-protein kinase bub-1)
